GO term: response to triglyceride
Species: Rattus norvegicus
Database: Gene Ontology annotations
Description: Any process that results in a change in state or activity of a cell or an organism (in terms of movement, secretion, enzyme production, gene expression, etc.) as a result of a triglyceride stimulus.
Identifier: GO:0034014
Synonyms: response to triacylglyceride; response to triacylglycerol
Parent terms: is a response to lipid; is a response to oxygen-containing compound
Child terms with annotated genes: cellular response to triglyceride (3)
Aspect: biological process
Evidence codes: IEP expression pattern

Genes annotated directly (6):
- Apoh (apolipoprotein H): involved in, IEP PMID:21472381
- Si (sucrase-isomaltase): involved in, IEP PMID:8505676
- Serpina1 (serpin family A member 1): involved in, IEP PMID:10362649
- Apoc3 (apolipoprotein C3): involved in, IEP PMID:6698975
- Hmgcs2 (3-hydroxy-3-methylglutaryl-CoA synthase 2): involved in, IEP PMID:11551854
- Apoa4 (apolipoprotein A4): involved in, IEP PMID:21472381

Further genes annotated to more specific terms (3):
Xpo1, Gpld1, Tp53
